PMC3102668-pone.0019774.s021.xls-LT2 Vs LT1-down Regulation-Pig Gene Symbol
Homo sapiens, Enrichr library Rummagene signatures

Study: PMC3102668
Set type: gene sets mined from supplementary tables of open-access papers
Resource: https://rummagene.com/

Labelled down (41):
PPP2CA, H2AZ1, PPP2R2B, UCHL1, ATP6V1G2, PPP1R14A, MAGED1, BMP4, HSD3B1, CXCL12, PPP2R1A, ID2, ID4, ATP5F1A, CYP51A1, TNC, UBE2L3, SCARB1, PLTP, RPS20, APP, AHCY, CPE, MAOA, CYP11A1,
HSD17B4, SCD, PTEN, ACLY, PLAT, RPLP1, UBE2L5, SNCA, ATP6V1H, PTH1R, PSMD4, APOE, RPN1, HSD3B2, FMO1, LIPA
